Organism: Homo sapiens
Source: Enrichr library Rummagene kinases
Set type: gene sets mined from supplementary tables of open-access papers
Resource: https://rummagene.com/

Genes (104):
- ABCB5 (ATP binding cassette subfamily B member 5)
- ACVR2A (activin A receptor type 2A)
- AKAP9 (A-kinase anchoring protein 9)
- AKR1B1 (aldo-keto reductase family 1 member B)
- ANK3 (ankyrin 3)
- APOL1 (apolipoprotein L1)
- APOL2 (apolipoprotein L2)
- ASGR1 (asialoglycoprotein receptor 1)
- AVPR1A (arginine vasopressin receptor 1A)
- BCL2L1 (BCL2 like 1)
- BMI1 (BMI1 proto-oncogene, polycomb ring finger)
- CD151 (CD151 molecule (Raph blood group))
- CD1D (CD1d molecule)
- CD38 (CD38 molecule)
- CD40 (CD40 molecule)
- CDKN1A (cyclin dependent kinase inhibitor 1A)
- COL12A1 (collagen type XII alpha 1 chain)
- COMMD3-BMI1 (COMMD3-BMI1 readthrough)
- CRISPLD2 (cysteine rich secretory protein LCCL domain containing 2)
- CYP19A1 (cytochrome P450 family 19 subfamily A member 1)
- DAB1 (DAB adaptor protein 1)
- DUSP1 (dual specificity phosphatase 1)
- DUSP2 (dual specificity phosphatase 2)
- EGFL6 (EGF like domain multiple 6)
- ELMO1 (engulfment and cell motility 1)
- EPHX2 (epoxide hydrolase 2)
- ETS2 (ETS proto-oncogene 2, transcription factor)
- F3 (coagulation factor III, tissue factor)
- GABRA5 (gamma-aminobutyric acid type A receptor subunit alpha5)
- GADD45A (growth arrest and DNA damage inducible alpha)
- GLIS1 (GLIS family zinc finger 1)
- GLYCTK (glycerate kinase)
- GNG11 (G protein subunit gamma 11)
- GPC1 (glypican 1)
- GPRC5C (G protein-coupled receptor class C group 5 member C)
- GRB14 (growth factor receptor bound protein 14)
- GSN (gelsolin)
- HAPLN1 (hyaluronan and proteoglycan link protein 1)
- HIGD1A (HIG1 hypoxia inducible domain family member 1A)
- HSPB7 (heat shock protein family B (small) member 7)
- HTRA4 (HtrA serine peptidase 4)
- IER3IP1 (immediate early response 3 interacting protein 1)
- IGF1 (insulin like growth factor 1)
- IGF2BP1 (insulin like growth factor 2 mRNA binding protein 1)
- IGF2BP3 (insulin like growth factor 2 mRNA binding protein 3)
- IGSF8 (immunoglobulin superfamily member 8)
- IL17RC (interleukin 17 receptor C)
- IL17RE (interleukin 17 receptor E)
- IL33R (interleukin 33 receptor)
- ISM1 (isthmin 1)
- ITGA3 (integrin subunit alpha 3)
- KAZALD1 (Kazal type serine peptidase inhibitor domain 1)
- KIT (KIT proto-oncogene, receptor tyrosine kinase)
- LEP (leptin)
- LGI4 (leucine rich repeat LGI family member 4)
- LIN7A (lin-7 cell polarity scaffold A)
- MAF (MAF bZIP transcription factor)
- MALT1 (MALT1 paracaspase)
- MBNL2 (muscleblind like splicing regulator 2)
- MICALL1 (MICAL like 1)
- MMP17 (matrix metallopeptidase 17)
- MTUS1 (microtubule associated scaffold protein 1)
- MX1 (MX dynamin like GTPase 1)
- MX2 (MX dynamin like GTPase 2)
- MYH2 (myosin heavy chain 2)
- N4BP2 (NEDD4 binding protein 2)
- NCKAP5 (NCK associated protein 5)
- NTN4 (netrin 4)
- PABPN1 (poly(A) binding protein nuclear 1)
- PCDH9 (protocadherin 9)
- PCMTD2 (protein-L-isoaspartate (D-aspartate) O-methyltransferase domain containing 2)
- PI15 (peptidase inhibitor 15)
- PLXDC2 (plexin domain containing 2)
- RASL11A (RAS like family 11 member A)
- RGS19 (regulator of G protein signaling 19)
- RPA2 (replication protein A2)
- SAA1 (serum amyloid A1)
- SAA2 (serum amyloid A2)
- SCRN2 (secernin 2)
- SCUBE3 (signal peptide, CUB domain and EGF like domain containing 3)
- SEMA3D (semaphorin 3D)
- SFRP2 (secreted frizzled related protein 2)
- SIPA1L1 (signal induced proliferation associated 1 like 1)
- SLC16A12 (solute carrier family 16 member 12)
- SLC24A3 (solute carrier family 24 member 3)
- SLC35A3 (solute carrier family 35 member A3)
- SLC7A13 (solute carrier family 7 member 13)
- SLC7A2 (solute carrier family 7 member 2)
- SLCO4C1 (solute carrier organic anion transporter family member 4C1)
- ST6GALNAC2 (ST6 N-acetylgalactosaminide alpha-2,6-sialyltransferase 2)
- STMN2 (stathmin 2)
- STON2 (stonin 2)
- TCF21 (transcription factor 21)
- TCF4 (transcription factor 4)
- TERF1 (telomeric repeat binding factor 1)
- TMEM168 (transmembrane protein 168)
- TPM2 (tropomyosin 2)
- TRIL (TLR4 interactor with leucine rich repeats)
- TRIM63 (tripartite motif containing 63)
- TRIOBP (TRIO and F-actin binding protein)
- WDR41 (WD repeat domain 41)
- XRCC1 (X-ray repair cross complementing 1)
- ZDHHC20 (zDHHC palmitoyltransferase 20)
- ZRANB2 (zinc finger RANBP2-type containing 2)

Set: PMC6308911-mmc1.xlsx-ChEA IR IGH NGH-Unnamed 8 INSR
Study: PMC6308911
